Organism: Drosophila melanogaster
Source: Alliance of Genome Resources curated wild-type expression

Genes expressed here (15):
- slgA (sluggish A): (adult stage, immunohistochemistry) PMID:28331058; (adult stage, in situ reporter) PMID:28331058
- Pdfr (Pigment-dispersing factor receptor): (adult stage, in situ reporter) PMID:20394051; (adult stage, in situ reporter) PMID:19621061
- Pdf (Pigment-dispersing factor): (adult stage, immunohistochemistry) PMID:8276996; (adult stage, immunohistochemistry) PMID:17099895; 19 more
- Srrm1 (Serine-arginine repetitive matrix 1): (adult stage, in situ reporter) PMID:28801530
- Rdl (Resistant to dieldrin): (adult stage, immunohistochemistry) PMID:19038223; (adult stage, immunohistochemistry) PMID:19230663
- crc (cryptocephal): (adult stage, in situ reporter) PMID:17099895
- for (foraging): (adult stage, in situ reporter) PMID:23284741
- cry (cryptochrome): (adult stage, RNA in situ) PMID:18399544; (adult stage, immunohistochemistry) PMID:18399544
- Rh7 (Rhodopsin 7): (adult stage, immunohistochemistry) PMID:28489826
- Clk (Clock): (adult stage, in situ reporter) PMID:22981774
- Pura (Puratrophin-1-like): (adult stage, in situ reporter) PMID:26234154
- Bx (Beadex): (adult stage, in situ reporter) PMID:15550987
- tim (timeless): (adult stage, immunohistochemistry) PMID:16510731
- sNPF (short neuropeptide F precursor): (late third instar larval stage, immunohistochemistry) PMID:19565664; (late third instar larval stage, in situ reporter) PMID:19565664
- per (period): (adult stage, immunohistochemistry) PMID:16510731; (adult stage, immunohistochemistry) PMID:17099895; 1 more

Structure: s-LNv Pdf neuron
Adult s-LNv neuron that expresses Pdf (FBgn0023178). There are four of these in each ventral cluster of LNs. Short, fine fibers lacking presynaptic sites contact the accessory medulla, while longer processes project toward the dorsal protocerebrum and terminate dorsofrontal to the mushroom body calyx close to the pars lateralis and close to the DN2 neurons (Helfrich-Forster et al., 2007). Thes dorsal arbors contain both pre- and postsynaptic connections, including reciprocal connections to DN1p neurons (Yasuyama and Meinertzhagen, 2010, Fernandez et al., 2020), and their morphology and connectivity vary throughout the day (Gorostiza et al., 2014). Pdf rich dense-synaptic vesicles accumulate in terminal varicosities in these cells, but are not associated with presynaptic sites (Miskiewicz et al., 2004; Yasuyama and Meinertzhagen, 2010). They can be observed docked at the plasma membrane, suggesting paracrine release of Pdf. They drive the morning locomotor activity peak (Liang et al., 2016; Liang et al., 2017; Delventhal et al., 2019) and display a morning neural activity peak that precedes this increased locomotor activity (Liang et al., 2016).
Identifier: FBbt:00003764
Synonyms: M cell; M oscillator; M pacemaker; morning cell; morning neuron; morning oscillator neuron
Parent terms: is a LN Pdf neuron; is a adult s-LNv neuron; is a anterior ectoderm derivative; is a adult visual projection neuron
